Phenotype: Nephroblastoma
Species: Homo sapiens
Database: Human Phenotype Ontology gene annotations
Description: The presence of a nephroblastoma, which is a neoplasm of the kidney that primarily affects children.
Identifier: HP:0002667
Synonyms: Wilms tumor; Wilms tumour
Parent terms: is a Embryonal renal neoplasm

Genes with this phenotype in their diseases (49):
- ALX4 (ALX homeobox 4): Potocki-Shaffer syndrome (ORPHA:52022, occasional)
- ASXL1 (ASXL transcriptional regulator 1): Bohring-Opitz syndrome (ORPHA:97297, very rare)
- BLM (BLM RecQ like helicase): Bloom syndrome (ORPHA:125, very rare)
- BRCA2 (BRCA2 DNA repair associated): high grade glioma (OMIM:613029, 9/30); Nephroblastoma (ORPHA:654, very frequent); Wilms tumor 1 (OMIM:194070)
- BUB1 (BUB1 mitotic checkpoint serine/threonine kinase): Mosaic variegated aneuploidy syndrome (ORPHA:1052, occasional)
- BUB1B (BUB1 mitotic checkpoint serine/threonine kinase B): mosaic variegated aneuploidy syndrome 1 (OMIM:257300); Mosaic variegated aneuploidy syndrome (ORPHA:1052, occasional)
- BUB3 (BUB3 mitotic checkpoint protein): Mosaic variegated aneuploidy syndrome (ORPHA:1052, occasional)
- C1S (complement C1s): Ehlers-Danlos syndrome, periodontal type 2 (OMIM:617174, 1/36)
- CDC73 (cell division cycle 73): Parathyroid carcinoma (ORPHA:143, very rare); hyperparathyroidism 2 with jaw tumors (OMIM:145001); Hyperparathyroidism-jaw tumor syndrome (ORPHA:99880, very rare)
- CDKN1C (cyclin dependent kinase inhibitor 1C): Beckwith-Wiedemann syndrome (OMIM:130650)
- CEP57 (centrosomal protein 57): Mosaic variegated aneuploidy syndrome (ORPHA:1052, occasional)
- CTR9 (CTR9 component of Paf1/RNA polymerase II complex): Nephroblastoma (ORPHA:654, very frequent)
- DHX37 (DEAH-box helicase 37): 46,XY partial gonadal dysgenesis (ORPHA:251510, very rare)
- DICER1 (dicer 1, ribonuclease III): Embryonal Rhabdomyosarcoma 2 (OMIM:180295); global developmental delay - lung cysts - overgrowth - Wilms tumor syndrome (OMIM:618272, 2/2)
- DIS3L2 (DIS3 like 3'-5' exoribonuclease 2): Perlman syndrome (OMIM:267000, 4/8); Perlman syndrome (ORPHA:2849, frequent); Nephroblastoma (ORPHA:654, very frequent)
- EXT2 (exostosin glycosyltransferase 2): Potocki-Shaffer syndrome (ORPHA:52022, occasional)
- FIBP (FGF1 intracellular binding protein): Tall stature-intellectual disability-renal anomalies syndrome (ORPHA:500095, occasional); tall stature-intellectual disability-renal anomalies syndrome (OMIM:617107, occasional)
- GATA4 (GATA binding protein 4): 46,XY partial gonadal dysgenesis (ORPHA:251510, very rare)
- GeneID:105259599: Beckwith-Wiedemann syndrome (OMIM:130650); Silver-Russell Syndrome 1 (OMIM:180860); Wilms Tumor 2 (OMIM:194071)
- GPC3 (glypican 3): Nephroblastoma (ORPHA:654, very frequent); Simpson-Golabi-Behmel syndrome (ORPHA:373, occasional); Simpson-Golabi-Behmel syndrome type 1 (OMIM:312870); 1 more
- GPC4 (glypican 4): Simpson-Golabi-Behmel syndrome (ORPHA:373, occasional); Wilms tumor 1 (OMIM:194070)
- H19 (H19 imprinted maternally expressed transcript): Nephroblastoma (ORPHA:654, very frequent); Isolated hemihyperplasia (ORPHA:2128, occasional); Wilms tumor 1 (OMIM:194070)
- HDAC4 (histone deacetylase 4): 2q37 microdeletion syndrome (ORPHA:1001, occasional)
- HRAS (HRas proto-oncogene, GTPase): Phakomatosis pigmentokeratotica (ORPHA:2874, very rare)
- IGF2 (insulin like growth factor 2): Isolated hemihyperplasia (ORPHA:2128, occasional); Beckwith-Wiedemann syndrome (OMIM:130650); Silver-Russell Syndrome 1 (OMIM:180860); 1 more
- KCNQ1 (potassium voltage-gated channel subfamily Q member 1): Beckwith-Wiedemann syndrome (OMIM:130650)
- KCNQ1OT1 (KCNQ1 opposite strand/antisense transcript 1): Isolated hemihyperplasia (ORPHA:2128, occasional); Beckwith-Wiedemann syndrome (OMIM:130650)
- MAP3K1 (mitogen-activated protein kinase kinase kinase 1): 46,XY partial gonadal dysgenesis (ORPHA:251510, very rare)
- NR0B1 (nuclear receptor subfamily 0 group B member 1): 46,XY partial gonadal dysgenesis (ORPHA:251510, very rare)
- NR5A1 (nuclear receptor subfamily 5 group A member 1): 46,XY partial gonadal dysgenesis (ORPHA:251510, very rare)
- PALB2 (partner and localizer of BRCA2): Fanconi anemia complementation group N (OMIM:610832, 3/7)
- PAX6 (paired box 6): WAGR syndrome (OMIM:194072, frequent)
- PHF21A (PHD finger protein 21A): Potocki-Shaffer syndrome (ORPHA:52022, occasional)
- PIK3CA (phosphatidylinositol-4,5-bisphosphate 3-kinase catalytic subunit alpha): CLOVES syndrome (OMIM:612918, 1/6); Hemihyperplasia-multiple lipomatosis syndrome (ORPHA:276280, very rare); megalencephaly-capillary malformation-polymicrogyria syndrome (OMIM:602501); 1 more
- POU6F2 (POU class 6 homeobox 2): Wilms tumor 5 (OMIM:601583); Nephroblastoma (ORPHA:654, very frequent)
- PTCH1 (patched 1): Monosomy 9q22.3 syndrome (ORPHA:77301, occasional)
- REST (RE1 silencing transcription factor): Wilms tumor 6 (OMIM:616806); Nephroblastoma (ORPHA:654, very frequent)
- SETBP1 (SET binding protein 1): Schinzel-Giedion syndrome (ORPHA:798, very rare)
- SOX9 (SRY-box transcription factor 9): 46,XY partial gonadal dysgenesis (ORPHA:251510, very rare)
- SPRED1 (sprouty related EVH1 domain containing 1): Legius syndrome (ORPHA:137605, very rare)
- SRY (sex determining region Y): 46,XY partial gonadal dysgenesis (ORPHA:251510, very rare)
- TP53 (tumor protein p53): Li-Fraumeni syndrome (OMIM:151623)
- TRIM28 (tripartite motif containing 28): Nephroblastoma (ORPHA:654, very frequent); Wilms Tumor 7 (OMIM:621332, 5/5)
- TRIM37 (tripartite motif containing 37): mulibrey nanism (OMIM:253250, 11/52)
- TRIP13 (thyroid hormone receptor interactor 13): Nephroblastoma (ORPHA:654, very frequent); mosaic variegated aneuploidy syndrome 3 (OMIM:617598, 6/6); Mosaic variegated aneuploidy syndrome (ORPHA:1052, occasional)
- VAMP7 (vesicle associated membrane protein 7): 46,XY partial gonadal dysgenesis (ORPHA:251510, very rare)
- WT1 (WT1 transcription factor): Frasier syndrome (ORPHA:347, very rare); Denys-Drash syndrome (ORPHA:220, very frequent); Nephroblastoma (ORPHA:654, very frequent); 5 more
- WWOX (WW domain containing oxidoreductase): 46,XY partial gonadal dysgenesis (ORPHA:251510, very rare)
- ZFPM2 (zinc finger protein, FOG family member 2): 46,XY partial gonadal dysgenesis (ORPHA:251510, very rare)
